# viral translational frameshifting

Organism: Danio rerio
Source: Gene Ontology annotations
Aspect: biological process
Evidence codes: IBA biological aspect of ancestor; ISS sequence or structural similarity

A process which occurs during viral translation, which involves a translational recoding mechanism called programmed ribosomal frameshifting. This causes the ribosome to alter its reading of the mRNA to an a different open reading frame to produce alternate viral proteins.

Genes annotated directly (1):
- shfl (shiftless antiviral inhibitor of ribosomal frameshifting): involved in, ISS; IBA

Identifier: GO:0075523
Synonyms: ribosomal frameshifting involved in viral translation
Parent terms: is a viral process; part of viral translation
